Organism: Homo sapiens
Source: Harmonizome
Chemical-gene interactions curated from literature

## Diterpenes
A C20 terpene. (Chemical Entities of Biological Interest Ontology, CHEBI_35190)
Genes: NQO1

## Moclobemide
Genes: CYP2C19, MAOA

## cetilistat
Genes: HBA1

## sulconazole
Genes: GSTP1, SLC22A2

## EHT 1864
Genes: ESR1

## Chlorisondamine
Genes: REN

## Acrylamides
An enamide which is acrylamide or a derivative of acrylamide obtained by replacement of one or more of its hydrogens. (Chemical Entities of Biological Interest Ontology, CHEBI_22216)
Genes: PYGL

## violacein
Genes: CASP2, CASP3, CASP9

## etonogestrel
Genes: CYP3A4, F2, PGR

## Glucosylceramides
Any of the cerebrosides in which the monosaccharide head group is glucose. (Chemical Entities of Biological Interest Ontology, CHEBI_36500)
Genes: UGCG

## Benzopyrenes
Genes: KRAS

## 4-hydroxypropranolol
Genes: CYP2D6

## DDMS
Genes: AGT

## sultopride
Genes: DRD2, PRL

## alvimopan
Genes: OPRM1

## N-methylprotoporphyrin IX
Genes: NFE2L2

## ecopipam
Genes: DRD1, FOS

## Desoximetasone
Dexamethasone in which the hydroxy group at the 17alpha position is substituted by hydrogen. A synthetic corticosteroid with glucocorticoid activity, it is used as an anti-inflammatory and anti-pruritic in the treatment of various skin disorders, including skin allergies and psoriasis. (Chemical Entities of Biological Interest Ontology, CHEBI_691037)
Genes: SLC22A2

## Triazenes
A nitrogen molecular entity resulting from the formal substitution of one or more of the hydrogens of triazene. (Chemical Entities of Biological Interest Ontology, CHEBI_72573)
Genes: MGMT

## 2-phenylindole
Genes: NR1I2, NR1I3

## walrycin A
Genes: NR1I2

## 18-hydroxycortisol
Genes: CYP11B1, CYP11B2, POMC

## Linagliptin
Genes: DPP4

## oxibendazole
Genes: CXCL8, GSTP1, TNF

## eburnamonine
An alkaloid that has formula C19H22N2O. (Chemical Entities of Biological Interest Ontology, CHEBI_4740)
Genes: CHRM2, CHRM4

## Metanephrine
Genes: CAT, COMT, MAOA

## phenylhydrazine
A phenylhydrazine that is the monophenyl derivative of hydrazine. (Chemical Entities of Biological Interest Ontology, CHEBI_27924)
Genes: CUL4A, EPOR, HMOX1, NAT2, UCP2

## Huang Qi
Genes: APP, HIF1A, IL6, NR1I2, TNF

## echinacoside
An oligosaccharide that has formula C35H46O20. (Chemical Entities of Biological Interest Ontology, CHEBI_4745)
Genes: BACH1, HMOX1, NFE2L2

## 5-methoxypsoralen
Genes: MAPK1, MAPK3, SMAD1, SMAD5, SMAD9


Collection: CTD Gene-Chemical Interactions
